# Cognition Disorders

Organism: Homo sapiens
Source: DisGeNET, all sources
Class: Mental or Behavioral Dysfunction

Score 0.3 or more (38):
APOE, APP, COMT, FMR1, MAPT, PSEN1, GSK3B, BCHE, DRD2, PTGS2, EPO, CDK5R1, EIF2S1, FGF14, MAOA, VIP, AGT, CRH, DRD3, FOSB, IGF2, LAMB2, SMAD4, MET, OTC,
OXTR, SLC1A1, SLC6A4, SLC10A2, TSC1, ZNF41, NR0B2, ABCC4, AFF4, SLC4A10, SLC51B, SLC51A, RAB40AL

Score 0.1 to 0.3 (4):
CYP2D6, ACHE, BDNF, DYRK1A

Score below 0.1, mostly text-mined (565):
CHRNA4, NFE2L2, PVALB, BACE1, DISC1, PIK3CA, PIK3CB, PIK3CD, PIK3CG, SIRT1, GABPA, SNCA, MTOR, HTT, TNF, CDK9, CFP, RELN, KL, DTNBP1, ACTB, AKT1, CNR1, CSF2, DLG4,
DMD, GBA1, GRN, GRM5, IL1B, IL4, IL6, LAMC2, MME, SYP, VEGFA, NUFIP2, ABCA1, ADAM10, CACNA1C, CASP6, CDK5, CREB1, CRP, EPHB2, FUS, GRM2, GRM3, NRG1, HTR2A,
NGF, PDE2A, PDE4A, PREP, MAPK1, SNAP25, TCF4, TGFB1, SUCLA2, ADIPOQ, HDAC6, TARDBP, FOXP1, MIR34A, PERCC1, ADCYAP1, AGTR1, ANGPT1, CALB1, CASP1, RUNX1T1, CD36, CD40, CDR1, AKR1C4,
CHRNA5, CHRNA7, CREBBP, CRK, MAPK14, CUX1, CX3CR1, CYBB, DAB1, DBH, DBN1, ERBB4, FGFR3, GAD1, GFAP, GH1, GRIA1, NR3C1, GTF2H1, HDAC2, HMGB1, IGF1, IL10, INSR, LEP,
MECP2, NUBP1, NFKB1, NGFR, NOTCH3, NTS, PLA2G1B, PTPA, MAPK8, PTEN, PTPN11, REST, S100B, SCN1A, SLC1A2, SLC6A8, SPP1, SPTBN1, TM7SF2, UBE3A, VCAM1, VSNL1, YWHAZ, AIMP2, TP63,
BECN1, APLN, SYNJ1, ARHGEF7, SQSTM1, LGI1, GRAP2, GTF2IRD1, SIGMAR1, AHSA1, KHDRBS1, NRG3, HRH3, SYNM, NUP62, RNF19A, POLDIP2, UBQLN2, ASCC1, DCTN4, TREM2, SHROOM4, CIP2A, EHMT1, COASY,
NLRP3, LRRK2, TAAR1, PLB1, MIR132, H3P40, ACAT1, ADA, ADCYAP1R1, ADRA1A, ADRA2A, ADRA2B, ADRB1, AGER, AHR, AIF1, ALB, ALDH2, AMPH, ANK3, ANPEP, ANXA1, APOA1, APOB, FAS,
AQP4, AR, ARSD, ASL, ATP1A3, ATP5F1A, BMI1, BMP1, BMP2, BRCA1, BRAF, BRS3, BUB1B, C5AR1, CAD, CALB2, CAMK4, CAPN1, CAST, CASP2, CASP3, CAT, CBR1, CBS, CDH1,
CEACAM4, CHAT, CHI3L1, CLCN3, CLU, KLF6, CORT, CST3, CTRL, CXADR, CYP1A2, DAO, DCX, DRD1, DRD4, DUSP1, DUSP2, TOR1A, EDN1, EDNRA, EGR1, EIF2S3, EIF4E, ENO2, EPHA4,
ESR1, ETS2, FABP3, FABP5, PTK2B, FAT1, FCN2, FDPS, FES, FGFR1, FOXO1, FOXO3, AFF2, FOLR1, FUT1, FYN, GCG, GCHFR, OPN1MW, GDF2, MSTN, GIP, GJB2, GLI3, GLUL,
GPR42, GRIA2, GRIN2B, GRP, GRPR, GTF2I, GZMH, HARS1, HCFC1, HCLS1, HCRT, HDAC1, HIF1A, HMOX1, HOXA1, HPRT1, AGFG1, PRMT2, HSPA4, HTR1A, HTR2C, HTR4, IAPP, IFIT1, IFNA1,
IFNA13, IFNG, IGFALS, IKBKB, IL2RB, IL12A, IL13, IL18, IDO1, IRS1, ITGAM, ITPR1, ITPR3, JAK2, KCNJ6, KCNQ2, LCN2, LGALS3, LGALS9, LIMK1, CAPRIN1, MAOB, MDM2, MAP3K5, MMP2,
MMP9, MNAT1, CD200, MPO, MTR, MT-CO1, MT-CO2, RNR2, MTRR, CEACAM6, NEUROD1, NF1, NMB, NOS1, NOS2, NOTCH1, NOVA2, NRGN, NTRK1, OPHN1, OPRL1, ORM1, PAFAH1B1, SERPINE1, PAK3,
PDE4D, PDE9A, PEPD, PITX2, PLAT, PLD2, PNOC, PPARA, PRCP, PRKCA, MAPK3, MAPK10, PRNP, PSEN2, PSMC1, PTGER2, PTGER3, PTGS1, PTPRG, RAC1, MOK, RARB, RBM3, OPN1LW, RPS6KB1,
RPS27A, RXRA, S100A1, TSPAN31, ATXN1, SCN2A, SCN8A, CCL2, CCL11, CX3CL1, SELP, SET, SETMAR, SFRP1, SLC2A3, SMARCA4, SOAT1, SOD1, SOX4, SREBF1, SST, SSTR4, STAT3, TAT, TCF3,
TCN2, TDO2, THY1, TJP1, TLR2, TLR4, TNFRSF1B, TPM2, TPT1, TXN, UBC, SUMO1, UFD1, VCP, VDR, VLDLR, TRPV1, WAS, CLIP2, XPNPEP1, LRP8, EPM2A, AP3B2, ANP32A, FZD4,
NCK2, KHSRP, PSMG1, NCOA1, PDE5A, SYNGAP1, HDAC3, EIF2S2, NOL3, CDKL2, SEMA5A, USP2, LPAR2, NOG, SRSF11, TGM5, NRXN1, NTN1, HOMER2, PTGES, ABCG1, HDAC9, SETD1A, KEAP1, PSME3,
OLIG2, RTN3, TUBA1B, SPAG11B, BAIAP2, TXNRD2, CXCR6, CHL1, GJB6, PDE10A, PPARGC1A, GADD45G, EHMT2, SDS, ADAMTS13, IL1RAPL1, PSIP1, FAM107A, NMNAT2, PHF8, ARC, ASTN2, AGTPBP1, CRTC1, MED13L,
ADNP, SIRT3, NCS1, MAPK8IP2, LPAR3, FRRS1L, BRD1, SLC24A2, TPSG1, NECTIN3, AUTS2, SIGLEC7, SRPX2, TMEM97, IGHD4-11, HDGFL3, TNNI3K, CRBN, CD320, NRN1, ZDHHC3, HOOK1, CINP, SETD4, FAM3B,
NANS, TMEM106B, AHI1, PGPEP1, CC2D1A, RCBTB1, CCDC91, SMPD3, CHD7, NSUN5, PAG1, ACKR3, PCBP4, KIDINS220, PCDH19, SEMA6A, PCDH10, NGB, ACE2, LGR6, DCLRE1C, LYNX1, PLEKHF1, TIPE2, SPG11,
SRCIN1, TRAPPC9, KLF16, PTPN5, CHRFAM7A, SLC39A13, CHRDL1, FOXP2, CDCA5, OMA1, MRGPRX3, MRGPRX4, DEGS2, HSPB6, GPR151, OR2AG1, PDIK1L, VPS13B, OXER1, KLHDC8B, C9orf72, DIPK2A, GPRC6A, CALHM1, PCSK9,
MRGPRX1, COPD, NPAS4, CCDC141, GOLGA6A, MCIDAS, TUBB2B, GEN1, DNAAF3, IRF2BP2, RTL1, HES5, MIR137, MIR181A2, MIR181C, MIR188, MIR21, MDD1, VN1R17P, GPR166P, MIR342, MIR361, NPS, SPAG11A, SFTPA1,
SNORD116@, MIR574, OPN1MW2, CCR2, AD10, GS1-600G8.3, C20orf181, ECT, OCLN, FPGT-TNNI3K, OPN1MW3, LOC102724560, UPK3B, MTCO2P12, H3P45

UMLS: C0009241
